Invertebrate iridescent virus 3: curated Gene Ontology annotations
Source: UniProt-GOA
Evidence codes: ISS sequence or structural similarity

cysteine-type deubiquitinase activity (molecular function, GO:0004843)
- IIV3-084L (Putative ubiquitin thioesterase 232R): enables, ISS
